Organism: Xenopus laevis
Source: Gene Ontology annotations
Aspect: biological process
Evidence codes: ISS sequence or structural similarity

Genes annotated directly (1):
- rgn.L (regucalcin L homeolog): acts upstream of or within, ISS

GO term: positive regulation of ATP-dependent activity
Any process that activates or increases the rate of an ATP-dependent activity.
Identifier: GO:0032781
Synonyms: positive regulation of adenosinetriphosphatase activity; positive regulation of ATPase activity; up regulation of ATPase activity; up-regulation of ATPase activity; upregulation of ATPase activity
Parent terms: is a regulation of ATP-dependent activity; is a positive regulation of molecular function
